# transverse myelitis

Organism: Rattus norvegicus
Source: Rat Genome Database disease ontology annotations
Evidence codes: ISO sequence orthology

A myelitis that is characterized by a band-like sensation across the trunk of the body, with sensory changes below.

Genes annotated directly (3):
- Aqp4 (aquaporin 4): ISO PMID:21771203; ISO PMID:23999580
- Il6 (interleukin 6): ISO PMID:20128675
- Vps37a (VPS37A subunit of ESCRT-I): ISO from ClinVar PMID:25741868

Further genes annotated to more specific terms (15):
Mbp, Mog, Chia, Il21, Chit1, Cd59b, Chi3l1, S100b, Mmp9, Gfap, Nefl, Cd59b<em1Ask>, RT1-Bb, Nefh, RT1-Db1

Identifier: DOID:0080743
Synonyms: acute transverse myelitis; Demyelinative Myelitis; Necrotizing Myelitis; Paraneoplastic Myelitis; Postinfectious Myelitis; Postvaccinal Myelitis
Parent terms: is a myelitis; is a Nervous System Paraneoplastic Syndromes; is a Demyelinating Autoimmune Diseases, CNS
Child terms with annotated genes: neuromyelitis optica (17)
